MP_ABNORMAL_UTERINE_ENVIRONMENT
Mus musculus, MSigDB 2026.2.Mm, Mammalian Phenotype Ontology

anomaly or inability of the uterus to support embryonic development

Exact source: MP:0004014

Members (35):
Kdm3b, Fshr, Wnt6, Cbs, Tyrobp, Dlgap5, Ptgs2, Prl8a2, Il11ra1, Hmx3, Tshr, Cenpb, Hoxa11, Ptgs1, Fkbp4, Pgr, Fut2, Fgfr2, Greb1, Parl, Calcrl, Ncoa1, Tlr3, Arhgdia, Src,
Fga, Adm, Lif, Adgrg6, Itgb3, Tcf23, Prlr, Ash1l, Anxa7, Il15
